tdp-1 (Tar DNA-binding protein homolog 1) (part 1 of 2)
Caenorhabditis elegans, GTRD 18.06

Method: at least one ChIP-seq meta-cluster of the factor in the promoter, -1000 to +100 bp from the transcription start site

Bound genes (4998):
cwc-15, 21ur-11187, C10C6.8, C41G11.18, ccm-2, T04D3.t1, fubl-1, F35B12.10, R02E12.11, Y119D3B.14, T22A3.t1, W09G3.6, mob-3, F29G9.1, hhat-1, Y20F4.4, lfe-2, amt-2, Y69A2AR.t1, C48C5.4, nkcc-1, F56D5.4, zfh-2, edc-3, T10D4.16,
ntl-11, F10C1.t1, F35D2.16, 21ur-12138, F46F2.12, linc-66, B0280.22, C08F8.13, Y56A3A.7, F15G9.8, T05B4.4, W05H12.1, T27F2.6, F29C4.12, ztf-29, F23C8.13, F37F2.2, pmpl-1, F02G3.2, H28G03.8, gbb-2, acs-13, marc-4, R03D7.15, W03G11.7,
C09D8.3, 21ur-13939, lin-56, ZC487.7, mcp-1, T19H5.4, Y24D9A.11, eel-1, 21ur-14609, F22F7.7, Y65A5A.t3, anr-43, ZK546.18, mir-55, mmab-1, F54B11.8, 21ur-15148, his-68, phf-15, F59F3.10, F47B8.16, R11B5.12, Y116A8C.50, hif-1, rps-25,
dct-1, 21ur-2871, rei-2, C09B7.8, R12E2.14, Y73B3A.8, Y51H4A.t1, ccd-5, eor-2, C07H6.12, dml-1, rnp-1, C49F8.10, 21ur-14155, paqr-2, F58D5.5, C42D8.14, linc-44, erfa-3, Y71G12B.37, C02F5.15, C54G7.1, C48A7.12, F47G3.8, K12H6.12,
ska-3, F12F6.16, F22H10.5, gldi-2, C16A3.15, K09F5.13, rpl-13A, Y59E1B.5, C40H5.t1, F01G4.6, C47D2.4, F44F4.9, F42A9.11, T14G12.9, ace-4, 21ur-2624, K02D10.8, thn-2, F53B3.10, Y71F9B.9, 21ur-2243, T28B8.1, C28G1.9, 21ur-14590, pab-2,
R04A9.t1, snb-1, tbc-1, gpa-1, C46F11.7, F29F11.21, F33A8.12, hsb-1, nhr-40, C07A9.9, C32D5.8, C07H6.14, fbxa-99, T19C4.24, gcy-18, pdi-6, R02D5.23, K08B12.8, Y37H9A.5, C11G10.10, T24D11.2, W06B3.4, M79.5, C04A11.t1, rsp-2,
lep-2, H18N23.2, fbxb-40, H10D18.5, Y22D7AL.6, C26E6.14, gcy-28, C18G1.1, C33A12.4, 21ur-3523, T28D6.5, T28C12.8, cas-1, mir-84, 21ur-5114, hmg-1.2, W06H8.5, tdrd-3, rsbp-1, F56A8.3, K11H12.12, F42D1.13, F49E7.t2, bra-1, Y69A2AR.41,
vars-1, W05B2.8, samt-1, srz-97, 21ur-12794, T28B11.17, Y47G6A.22, spat-2, T05H4.11, herc-1, K02C4.7, M79.14, 21ur-4713, Y50D4C.9, K11H12.8, rps-23, ZK897.2, gly-10, lmtr-3, linc-103, ell-1, F41A4.t1, ZK484.9, R04E5.9, 21ur-3398,
ndua-1, F26E4.14, iff-1, eat-16, snpc-3.2, C15C6.t1, ZK265.10, ZK858.5, H01G02.7, 21ur-11676, C54D2.17, C27D6.14, tiar-1, C16C2.9, 21ur-10296, mut-15, Y43E12A.6, F41A4.3, C07G1.12, T28F4.1, elmd-1, Y45F10A.7, Y54G2A.65, F32B5.7, vps-36,
M60.9, cfap-20, C49F8.5, mig-1, prel-3, sphr-1, C34G6.13, ZK1127.5, otub-1, T04C12.25, F46F3.22, T19A5.11, flap-1, WBGene00021705, C37H5.15, C34B4.11, ucr-2.1, 21ur-1872, Y32F6B.8, mrpl-37, tut-2, 21ur-14704, K11H3.3, sto-4, 21ur-7725,
cri-1, F13D11.19, F57G12.12, W09B12.2, K08B12.9, C07A9.13, F31E9.8, F16A11.9, 21ur-12335, W06H8.15, B0393.10, npp-27, F46E10.18, Y23H5B.7, F47A4.7, sftb-2, ife-2, M153.3, C48E7.13, sago-1, fat-1, dlst-1, H40L08.2, scl-21, tba-1,
C03A7.15, R151.12, nfu-1, itsn-1, F37C4.6, W06B11.6, cox-17, ego-1, his-47, clec-123, F10C1.t2, his-37, R106.7, R166.2, ZK1055.6, F35G2.19, lin-2, F48C1.12, vab-3, F13D11.12, F34H10.7, eef-1B.1, miz-1, Y43F8C.3, K10C2.11,
syx-18, srh-290, F56C9.10, 21ur-14503, gpc-2, C07H6.16, chc-1, mrpr-1, R151.17, F43G6.16, M60.7, R11.t1, 21ur-14318, aaim-1, ZK617.18, Y71G12B.30, F48A11.7, Y2H9A.6, cab-1, T20F10.2, B0399.3, mbtr-1, gei-6, pqn-71, T04D3.t3,
K02A11.5, arid-1, W10C8.7, his-64, C47D2.5, F01D5.14, T09B4.3, mab-3, Y59A8B.24, M01H9.3, Y17D7B.10, gpch-1, aakg-5, 21ur-11447, pir-2, crls-1, 21ur-12380, R05F9.14, fbxb-30, ekl-4, unc-44, W08E12.7, mir-44, vha-20, dpy-7,
C03A3.7, F53G12.12, ZK39.t1, sec-15, F26E4.17, 21ur-6715, nfki-1, Y71G12B.41, Y39G10AR.26, dod-3, Y37E11AL.16, slc-25A10, mir-82, T06D8.15, hil-3, R155.3, F44E5.6, ndab-2, ccr-4, 21ur-6749, F01G12.13, 21ur-13771, acr-2, W04D2.14, ymel-1,
T28B11.18, jun-1, trap-1, kin-20, R10E4.1, gtnt-47, dre-1, mig-23, ech-2, K07C5.17, C10H11.11, R11B5.t2, C25D7.18, dnj-16, 21ur-6297, 21ur-3289, src-1, phf-14, M7.15, cox-6A, F10G7.9, dop-4, F40F9.14, B0507.14, F28C1.14,
W05H5.10, C36E8.10, cav-1, trap-3, Y65B4BL.7, F44B9.8, F07C6.4, F22B5.12, lin-23, ador-1, xbp-1, B0379.11, Y71A12B.24, 21ur-12762, C32B5.7, F54D5.15, CD4.18, 21ur-7114, F44A2.9, F11A6.12, 21ur-9734, F44E5.4, D2021.5, Y102A11A.9, R166.8,
T01B4.5, T14F9.7, hpo-2, F18G5.8, sue-1, cct-8, F31E9.t1, Y71F9AL.19, 21ur-1364, K10C3.8, mua-6, gst-8, dhhc-9, F53G12.17, B0395.3, ZC247.2, cutl-15, F22G12.t1, mir-5593.2, F59A7.10, Y52D3.2, Y105E8A.43, B0379.9, M163.17, nmy-1,
unc-34, nduf-7, egl-19, Y105E8A.13, Y39A3CL.13, F37F2.4, Y54E2A.8, aqp-7, nhr-47, C09B8.10, Y53C12B.8, M02F4.9, F13H6.9, calu-1, unc-11, 21ur-9765, C02B4.3, sys-1, M60.6, cyc-2.1, sqd-1, F53B1.9, ubc-12, pkc-1, prmn-1,
Y55B1AR.3, htp-2, 21ur-14054, epg-7, F33A8.11, D1037.1, rab-11.1, ech-5, rpi-2, ins-39, R119.5, 21ur-14027, C34D10.3, F55A8.6, swp-1, ife-3, 21ur-13428, scl-3, C03C11.5, clec-84, bath-36, odr-2, sax-1, F31E8.13, ZC404.1,
Y41D4B.4, igdb-2, 21ur-12278, Y51H7BM.2, nosr-1, F39H2.3, F22H10.2, C32B5.18, F16C3.3, 21ur-2462, flwr-1, F10C1.18, Y22D7AL.t6, 21ur-14772, Y47D3A.5, F28E10.1, F54D12.21, tag-342, K12F2.3, 21ur-5470, grl-31, apt-9, sly-1, F36D4.9, pqn-39,
W09C5.1, Y71D11A.7, vrp-1, C39F7.7, bet-2, F13H6.12, T27B1.7, T14F9.19, egl-38, C08F1.8, B0244.t1, K10G6.8, taf-2, rbm-34, ZK484.10, dlc-1, F32D8.11, nlp-24, ZC518.6, M03D4.78, R05D7.3, ptc-1, F52H2.1, C07E3.10, C30E1.9,
atfs-1, Y111B2A.31, 21ur-2203, nhr-112, Y66A7AL.7, R11B5.3, Y57A10A.38, fce-2, W06A11.4, T01B4.4, F14F3.5, C46F11.8, act-5, nhr-181, F46H5.3, R04E5.8, F52B10.12, 21ur-390, K02A6.3, viln-1, F55G7.t2, selt-1.1, glit-1, 21ur-7749, 21ur-692,
C01C4.4, F54C8.7, W03C9.9, F20H11.4, gpd-3, spp-14, hex-3, F45B8.20, kbp-4, K03E5.9, W08F4.14, lin-38, 21ur-12231, Y43F8B.18, C16B8.t3, dgk-2, 21ur-10291, 21ur-8961, F44E7.5, F22D3.7, K08A8.23, 21ur-7999, nduf-2.2, Y55B1AR.2, 21ur-2744,
sri-71, W05F2.9, Y41C4A.11, F53B3.6, pdl-1, W02H5.15, F25D1.10, F43D2.13, ZK909.7, C02C6.4, pfn-2, F57G12.3, clec-57, his-46, R13A5.16, VM106R.1, 21ur-12525, pkd-2, gpd-1, C16C2.10, F49F1.8, sup-29, chaf-2, tmem-132, saeg-1,
ehbp-1, 21ur-9015, tag-196, K04A8.16, ser-4, rga-1, Y55F3BR.17, his-72, 21ur-14856, C02D4.15, sls-2.18, C23H4.12, srj-38, 21ur-10433, C09G1.6, C41C4.17, C24G6.10, F46F3.21, T05A10.8, M03F4.12, ceh-39, tag-180, kin-29, K07E8.1, unc-76,
W02B3.3, nhr-49, cnb-1, K09A11.t1, thn-3, C12D8.23, R166.6, F38B7.15, Y105C5B.19, C14E2.5, 21ur-13033, R02D5.24, argn-1, wrt-3, alh-11, pcrg-1, F25B5.8, K11G9.13, dbd-5, zip-9, sca-1, 21ur-2515, comt-2, C54G7.8, sec-61.A,
K03C7.14, plpp-1.1, hpo-11, hrpf-1, 21ur-3406, 21ur-14492, Y49G5B.6, mig-15, F21A3.10, Y7A5A.t3, C18A3.14, Y105C5A.1280, F46F2.3, B0546.4, C30F8.6, C14B9.15, 21ur-12181, Y69H2.23, pab-1, Y65B4BL.6, F07H5.5, T10B10.4, T22D1.21, vps-25, K07C10.2,
Y53F4B.17, mir-800, blos-7, F35G2.21, nprt-1, T07D4.7, C18F3.12, ZK867.11, F52G3.6, linc-91, W03G9.11, T10B9.11, nhr-64, C52B9.16, 21ur-10909, Y40B10B.1, Y71F9AL.6, ZK381.45, R166.7, apx-1, C18D1.21, abl-1, tag-115, T19C4.11, C46H11.6,
F09E5.8, F08D12.3, R10E11.12, rsd-3, ZK637.19, str-44, 21ur-4531, F54C9.14, ubc-3, W05F2.6, mir-38, W08A12.2, Y54F10BM.9, T19A5.10, C10G11.14, fem-1, T04D3.5, tbx-8, lin-54, blmp-1, C40A11.7, nhr-274, Y56A3A.33, sls-2.9, tbx-2,
polh-1, spp-26, K08E3.13, F01G10.10, prx-13, T24D8.14, dnj-28, C14E2.1, 21ur-7993, T21B4.t1, clec-71, K07A3.4, rpl-32, Y46E12BL.9, gba-2, F49E7.t1, C02F5.14, R04F11.5, F31E8.18, C06E7.4, W06H8.9, T24B8.3, aex-3, rbg-3, mir-8196.1,
21ur-944, Y37A1B.332, 21ur-15312, duxl-1, Y41D4A.7, Y24D9A.10, H42K12.3, F43G6.3, C54G7.10, F35G2.18, mrpl-49, F54D7.9, T12A2.20, M195.2, C02B4.t1, nssp-25, nlp-68, W03D8.9, C08D8.6, nsun-5, F46G11.t2, spig-12, T22B7.4, K02H8.5, Y46G5A.18,
K07C10.5, Y49E10.36, F38E9.8, F20D12.10, F54B11.9, cyb-1, age-1, mir-8209, ZC64.5, C18A11.t2, 21ur-8481, ZC190.11, znf-474, ruvb-2, mdt-28, F54D12.15, F54E4.17, K01G5.10, R10F2.4, C33G3.10, Y37F4.15, 21ur-14093, K04C1.3, sdha-1, 21ur-4408,
fkh-7, eaf-1, C24H12.4, Y55F3BR.9, 21ur-15419, T24D11.4, 21ur-4758, K07A12.5, gcy-33, F10C2.10, C06B8.15, 21ur-13424, Y87G2A.1, F20C5.10, 21ur-9003, F13G3.13, T06E8.2, ftt-2, ZK470.11, Y54G2A.41, F54F12.4, mir-4929, F25H2.16, tftc-3, VF15C11L.2,
coel-1, 21ur-9489, T28A11.4, Y95D11A.4, pugs-3, B0365.10, sftb-1, clec-260, Y43C5A.2, W09G10.t1, Y46H3D.9, rpl-3, F07F6.8, cbp-1, ZK930.15, B0350.80, K08E5.7, 21ur-11442, rnt-1, let-70, fbxb-85, Y71F9AL.24, 21ur-11396, B0412.7, enu-3.2,
atp-2, M02B7.7, ubc-25, Y40A1A.3, C32F10.9, nac-3, patr-1, sup-6, B0310.9, 21ur-10153, unc-15, ttbk-8.1, sup-12, F14B8.5, 21ur-8555, ppm-1.A, R11F4.6, R11B5.11, olrn-1, gfat-1, ast-1, scl-13, Y71H2B.2, T08H4.6, M79.7,
F48E3.11, C01G6.13, Y49E10.32, F41G4.10, Y57G11C.1131, 21ur-15236, B0495.15, Y45F10B.2, mct-6, C04C11.16, srt-72, F58D5.12, C16D9.12, C46C2.2, obr-1, nlf-1, F26A10.17, picd-1, Y62F5A.14, 21ur-7252, cest-26, bus-17, gda-1, linc-126, Y7A9D.63,
elf-1, ivph-3, linc-48, pqn-70, gtnt-25, 21ur-5606, ZC190.14, nhr-88, unc-33, vpat-1, T14E8.5, F40H3.15, cnt-1, R03E9.9, drp-1, gei-8, F22H10.3, nhr-41, M163.1, act-4, rsp-1, C54E10.6, linc-27, T23F11.9, T19F4.4,
grk-2, C52A10.3, mir-66, C10G8.9, nssp-1, chtb-1, C31C9.7, 21ur-2546, aqp-2, rplp-2.1, F47C8.5, W01C8.13, Y51A2D.31, dhs-3, F17H10.8, H11E01.2, lin-29, sar-1, dbd-9, T22C1.1, F40F4.10, F54D5.18, F53B1.10, F48C1.3, R07G3.7,
W03G11.8, K04G7.1, F44E5.16, K11H3.10, cdc-42, 21ur-12000, eva-1, nhr-114, C17H12.35, B0403.12, 21ur-13200, LLC1.120, lin-14, mig-10, mir-2, 2L52.1, 21ur-14857, ceh-100, nra-2, rpl-37.1, W10G6.1, C16C2.7, algn-5, col-138, rpl-7,
clic-1, C44E12.7, hrpu-2, F28A10.7, C47G2.13, vha-16, nstp-10, Y54G11A.14, F20D12.12, 21ur-13738, lido-18, srw-88, rps-29, Y22D7AL.17, calf-1, F35G2.14, F45D3.3, cyp-33C2, fbxa-90, metl-2, pfn-1, W01D2.9, C47A4.5, C41G11.11, ndk-1,
21ur-8844, M02B1.3, mir-64, 21ur-11780, Y24D9A.9, Y39G10AR.24, gsr-1, C13G3.1, C29E6.13, F13H6.25, unc-52, 21ur-1027, rps-11, F41F3.8, micu-1, lpd-7, C40H5.14, his-59, C14F5.11, Y48B6A.25, ndub-8, ZK617.22, Y67D2.t4, F47C8.7, usp-3,
mir-42, epn-1, T08G5.11, snpc-3.4, nhr-34, F40F11.3, T21H3.6, snr-1, C16D9.t2, fkh-5, ubxn-4, ddx-15, Y37E11AL.3, K07A1.t1, F52G3.3, R09F10.3, R04F11.27, Y119D3B.24, F49D11.12, linc-73, R06A10.4, rfip-1, hlh-30, K04G11.8, F26F12.17,
F19G12.14, snt-6, pqn-59, cox-5B, rml-1, tre-1, 21ur-12064, ZK822.9, C23H4.10, Y67D2.2, T19E7.29, ccf-1, M01D1.11, smn-1, H28G03.2, F15A8.14, B0403.9, R13H4.5, npp-18, ZK185.9, his-6, 21ur-5640, fre-1, mdh-2, T02E1.2,
W01C8.5, W07E6.5, B0310.10, inx-3, F59D12.9, Y71F9AL.7, epg-9, 21ur-5896, Y71F9B.24, Y53H1B.2, F40E10.11, set-26, snrp-200, F49H6.12, taf-10, cgef-1, F56H6.17, rho-1, F16D3.8, F08G2.15, 21ur-15099, ZK593.14, Y37E3.29, sfxn-1.2, rpl-10a,
T01H10.11, ZK742.4, gsp-2, mdh-1, unc-132, rpl-41.2, W03G11.t1, mcm-7, tctn-1, 21ur-11063, abcf-1, uggt-1, melo-1, epc-1, nhr-71, F56H6.14, Y77E11A.7, cash-1, smy-3, T10C6.6, ZK783.8, WBGene00017915, F26A10.6, madf-2, F16A11.13,
hpo-18, F46F3.14, lin-52, C27H5.2, eif-2beta, B0212.t1, Y54E2A.9, C09B7.3, 21ur-1261, F19C6.2, F52B10.9, gyf-1, lron-13, ctnb-1, C25F9.t3, hid-1, F59D12.13, F45D11.5, B0034.8, F56E3.6, 21ur-6577, F52B10.14, F25H2.15, W06B11.8, Y48B6A.13,
F20D1.13, hil-5, Y57A10A.37, Y73F8A.t1, M04D5.6, K02A11.7, F41C6.12, R11A5.6, prp-31, C04A2.16, R02F2.1, C18H7.15, 21ur-9078, F54E4.3, usp-48, F58A3.6, Y108G3AL.8, C11G10.8, Y110A7A.24, rgs-1, Y15E3A.15, F29B9.1, F54D8.7, T19A5.3, Y54G11A.2,
rle-1, C54H2.10, F19H8.6, T27D1.4, F28F9.10, ciao-1, W03F9.1, tag-273, ric-19, C56C10.14, C36F7.5, atn-1, Y38H8A.4, 21ur-550, dpy-23, Y45G5AL.1, ztf-7, set-16, ZC190.16, srab-10, F08G12.3, unc-62, mys-1, madf-8, acs-2,
ham-1, C37H5.13, F13D11.17, M117.12, chd-3, Y47D3B.22, flp-16, F13H6.7, sru-48, clpr-3, vha-11, Y62F5A.16, 21ur-10710, cpn-4, C45G7.12, F26A10.16, taf-11.3, tsr-2, C46F11.4, fbxb-22, 21ur-9455, R04B3.2, atg-9, C23G10.2, T02C5.7,
T26E3.13, F26F12.11, Y37A1B.336, F52D10.12, 21ur-7304, smg-9, B0238.15, twk-17, 21ur-205, fbxa-139, F58G1.11, W01H2.8, 21ur-7052, znf-622, Y53F4B.61, hil-4, C46G7.5, 21ur-10894, Y43F4A.t2, pugs-4, his-2, vha-3, snt-2, T06F4.13, C01C4.5,
C48C5.9, K03C7.10, Y69A2AR.16, aakg-4, W08F4.7, gcy-35, 21ur-5149, W10C6.2, E01G4.3, depd-5, 21ur-11137, K09H9.1, lgg-1, pkn-1, mir-2219, nlp-21, F10D7.8, cif-1, C26C6.12, C06G1.10, Y57G11C.1140, aars-1, F10G8.11, Y67D2.t2, apm-1,
B0205.9, Y116A8A.10, C49F8.9, ags-3, C53C7.6, irld-63, F31E8.9, C05D2.17, 21ur-8889, ubxn-2, C41G11.20, T04C9.8, ant-1.1, F13G3.14, T06D8.17, larp-5, flp-5, CD4.14, M106.6, ify-1, mir-8205, 21ur-9410, ZK678.11, C12D12.1, rbm-5,
Y67D8C.18, T27E4.14, gen-1, Y75B12B.3, vab-10, lgc-20, 21ur-13803, ani-3, 21ur-8297, Y22D7AL.7, F09C8.2, ZK287.7, F47D12.9, C03H12.1, F28E10.8, Y22D7AL.t2, F49E10.12, F19H8.t1, C50E10.13, sld-2, Y67D8C.23, K10H10.12, metl-9, F26F12.16, Y39B6A.t9,
W09C5.13, twk-5, cpr-9, C25A1.17, 21ur-15210, C52E4.8, T28B11.21, B0564.2, math-7, C28A5.10, sms-2, B0035.21, R04D3.4, R106.6, Y7A5A.19, H01G02.3, R13G10.5, ash-2, atx-2, cct-4, F43A11.8, mir-1831, mdt-19, frpr-19, C28G1.t1,
gtbp-1, 21ur-14678, R01H5.t1, R06C1.4, 21ur-2191, Y22D7AR.19, E03E2.t1, ZC190.15, rpl-23A.1, inf-1, ZC64.8, K12F2.4, C33A11.2, aka-1, smi-1, Y4C6B.100, F54A3.10, C10F3.16, frm-1, T22C1.11, T06G6.13, K02E10.12, R08C7.12, sox-2, hrg-1,
F55D10.7, C42D8.10, M153.8, lgc-27, F59G1.11, T23B12.14, maph-1.1, tlp-1, F36A4.5, F02D10.12, lact-3, W03F8.4, emr-1, F44E7.13, ccch-3, cpf-1, F31B9.3, mrpl-12, zip-1, ugt-40, C29H12.6, C40H5.13, lev-9, F21C10.10, nas-8,
T19B4.8, 21ur-12304, glrx-3, C16E9.25, rncs-1, str-113, W10G11.2, T24D5.9, Y48C3A.18, pac-1, Y54E10A.27, F28D9.4, F21F3.6, lgc-22, 21ur-14718, F38A3.5, hog-1, W09D12.5, crn-4, attf-3, F58F12.1, Y82E9BR.t1, C52E4.14, F25B4.12, Y116F11A.3,
21ur-13616, 21ur-15248, ptp-3, 21ur-170, etfm-1, W09C5.12, rab-6.2, F33C8.5, F52D10.9, kin-34, 21ur-14536, F16G10.6, eps-8, linc-71, T11G6.5, apb-1, F15D3.t1, T28B11.6, F15G9.t1, 21ur-7962, C14F5.10, smgl-1, par-3, T13C2.3, W03D8.10,
C44B12.3, cids-2, T01B10.14, 21ur-4291, slc-17.2, K12C11.7, C04C11.5, nol-10, W03D8.13, kcc-2, sto-5, 21ur-8718, 21ur-5343, 21ur-4928, somi-1, F13D11.13, gly-12, T23C6.4, F54C9.17, F47C8.4, kbp-3, rgef-1, E01G6.1, F16A11.8, C35E7.5,
R02D5.17, 21ur-12944, CD4.17, Y59C2A.2, lap-2, pst-2, Y116F11A.t1, vti-1, frg-1, toca-1, ubq-2, C13F10.6, rgs-7, Y54G11A.4, nst-1, T11F9.15, F07E5.12, 21ur-138, W05G11.7, D1086.9, kin-10, F55C7.9, T22F3.t2, Y48G8AL.7, Y34D9A.7,
H15M21.1, rps-19, Y43H11AL.1, F53C11.5, nrsn-1, fox-1, sri-33, twf-2, F26A10.19, anr-25, 21ur-9216, soc-2, twk-32, pcf-11, K08A8.25, hat-1, smy-10, 21ur-13723, F53G12.15, 21ur-843, T10B5.4, K08A8.16, M60.4, nck-1, F43G6.4,
ZK822.t1, 21ur-1581, hsp-60, T21C12.10, fau-1, M79.10, WBGene00021283, ncx-2, baf-1, F38E11.10, rheb-1, C47E8.11, Y45G12B.2, F54D12.13, tba-9, mir-8196.2, C08B11.13, Y7A9D.62, eif-2Bgamma, C52B9.8, F20D1.18, 21ur-8016, F13C5.1, ifbp-1, mdt-1.2,
F13H6.22, T24A11.5, T13H10.15, twk-45, F32B5.17, F16B12.6, maco-1, K07A9.6, dnj-12, 21ur-14516, T10C6.7, tasp-1, szy-20, cacn-1, F53A9.8, str-133, hrpf-2, F28A12.5, vhp-1, M79.11, bath-27, E01B7.2, C37C3.2, 21ur-9821, epg-2,
F15A2.12, 21ur-2599, M01E10.5, farl-11, mel-28, swan-2, mir-41, T26A8.4, F55A4.7, R03D7.2, Y65B4BL.9, T27A3.9, Y65B4A.8, T04C12.24, T04C12.27, R08C7.16, K01A2.10, T02C12.6, K10D3.4, lev-1, htz-1, C14B9.12, wdr-46, T12B3.8, Y57A10B.t1,
C10H11.14, K10H10.6, K02A4.4, M01E5.3, F28B12.1, B0348.10, F54D5.9, F09C8.6, C27H6.10, Y69A2AR.47, 21ur-15354, ZK6.8, K09F6.13, ZC506.1, C16B8.3, dlgr-1, F08G5.13, let-7, ras-1, nrde-1, F53A10.2, rgs-2, F42G2.7, pccb-1, mir-8201,
F13H6.6, otub-2, pat-10, sax-7, fbxc-57, F45E4.15, Y116F11B.13, ZK867.8, dnj-14, F25H8.13, npp-8, rpl-7A, 21ur-9628, dpy-1, M01H9.4, mai-1, W05B5.1, Y74C9A.6, T07H6.t2, T01B10.8, pde-3, C26F1.3, F58G1.8, Y75B8A.33, 21ur-6068,
Y71F9AR.2, 21ur-15640, lgc-47, C34D10.4, mrpl-38, cyy-1, aqp-9, C41G11.1, lec-3, ddx-23, aph-2, C01G8.10, mob-1, R03A10.10, C39B5.6, T24B8.4, T20B12.7, T14F9.9, anmt-2, Y47D3B.24, 21ur-15522, F30A10.16, F09D5.8, dnsn-1, uaf-2,
ztf-9, C38C5.2, mihp-1, T24B8.10, C18B12.4, F47F6.13, F25D1.11, C43G2.25, efl-2, Y73B3B.5, W01B11.1, F09E5.9, nsun-1, rbm-3.1, C15F1.14, Y53G8AR.1, rps-6, tfg-1, hmg-20, F30F8.5, C10B5.1, Y113G7A.t2, T10A3.5, lin-26, M04B2.12,
mltn-10, R02D5.21, R07E4.8, T04C10.7, K10H10.15, pals-18, W06B11.5, C23H4.11, ace-2, spt-16, goa-1, 21ur-6651, hsp-25, F35G2.9, lst-2, C14F11.14, 21ur-1607, B0403.13, madf-9, anr-4, linc-78, arrd-20, F20D1.3, mir-65, W04G5.4,
linc-2, H06I04.11, 21ur-13132, B0250.15, snrp-40.1, unc-32, gld-1, F15G9.t2, F46A8.9, 21ur-14806, W06B11.9, lis-1, vps-13D, C54D1.9, F20B10.9, dus-2, 21ur-8491, K02A11.6, eif-3.I, F57G12.11, Y97E10AR.3, F42C5.12, F53F4.11, mir-253, unc-7,
thoc-7, irld-64, 21ur-6496, vha-9, inx-7, mir-4935, Y37A1B.337, Y17G7A.4, rpl-13, gmeb-1, F21A3.t2, T04C4.3, Y59A8A.6, syd-2, faah-4, mrps-23, 21ur-14078, mir-49, mir-8190, C26F1.13, tmyb-1, ZC247.6, F22B5.4, egl-3, C04D8.4,
set-25, B0350.76, 21ur-4559, tba-2, Y18H1A.9, rps-8, rps-14, hsd-2, mog-4, sdz-33, C02D4.5, Y119D3B.23, coa-3, F44E5.5, fib-1, unc-78, F49B2.8, lin-11, tmem-184, 21ur-12119, 21ur-3295, mir-4938, F17C8.10, eakr-4, F59C6.15,
Y54G9A.13, F26A10.15, nhr-66, F54A3.2, rme-4, T10B10.11, wdr-23, lit-1, Y41D4A.6, F47B7.12, Y39G10AR.27, W03G11.11, Y54G2A.26, H05C05.2, 21ur-5867, 2RSSE.4, mig-38, ser-5, F58A4.1, rsu-1, K08C9.9, C04G6.12, F20D1.20, lin-31, gpcp-2,
F33C8.8, Y50D4A.1, R03E9.8, C10H11.12, arf-1, vha-13, dnj-20, Y97E10AR.4, Y74C10AR.2, ada-2, lido-7, unc-105, 21ur-13721, 21ur-7330, swsn-1, W06B11.7, Y37D8A.2, T28F4.8, col-44, 21ur-14022, W06A7.8, F57B7.14, trap-4, nhr-1, mir-43,
B0244.14, mrps-15, F18G5.6, ndua-13, eif-2gamma, F45H10.2, his-42, F43G6.8, gtsf-1, F13H6.14, mir-8211, C34D10.1, Y69A2AR.t2, T18D3.13, pde-2, tub-2, W04C9.2, cit-1.1, C02F12.t1, C52G5.10, F14B4.1, his-32, acs-1, T14G11.1, R06C1.8,
21ur-3065, daf-5, F55A12.5, rpl-14, 21ur-6358, inx-13, F55C12.17, ppk-3, srz-58, tbc-6, C41G11.15, mcm-3AP, mir-62, C06A6.2, gtf-2E2, ima-1, T04C12.29, smk-1, R04F11.2, rpl-29, R02F11.8, uncp-18, 21ur-12279, nlp-67, C53C7.t1,
F54E4.5, C54D2.15, K02G10.14, 21ur-10702, ZK1098.13, Y43F8C.t3, mmad-1, spo-11, akir-1, oac-56, unk-1, nhr-86, C56G7.4, F28H1.1, pfkb-1.1, mir-81, 21ur-6922, B0250.19, F30F8.10, T03G6.t1, ears-2, unc-60, 21ur-10547, C25F6.15, F54D11.3,
C14F11.30, Y37B11A.8, exp-2, 21ur-253, W02B12.17, C28A5.t1, C34C12.8, C43G2.t1, T13B5.10, K08B5.3, W05H9.4, F37H8.8, his-4, mak-2, snpn-1, F29A7.4, F08H9.10, T08H4.9, 21ur-4179, inx-2, hrpa-2, ZK112.4, F13E6.1, csn-1, F45H7.14,
R12E2.15, B0280.21, cup-14, hpo-9, ntl-2.2, lin-4, fbp-1, gln-3, abtm-1, Y73E7A.8, C16D2.1, fbxa-61, tbca-1, col-173, W06H8.17, lrpc-1, rgs-6, M117.1, Y69A2AR.1, F28D9.6, phg-1, vha-8, algn-10, F08H9.11, F40G12.13,
C43G2.30, C15F1.15, meic-1, W03G11.17, 21ur-13213, M01F1.9, got-2.2, ubr-5, afd-1, Y60A3A.19, pdi-2, F15G9.5, F45E1.2, his-5, C01G12.14, mir-1830, F57G12.14, Y75B12B.16, zipt-16, C04C11.11, phaf-1, pdtf-1, F09E5.11, Y116F11A.9, nssp-49,
elks-1, F07A11.9, cyn-17, C15C6.3, maph-1.3, nop-1, pqn-51, taf-6.2, 21ur-6869, R07E4.5, 21ur-14334, nol-53, Y38E10A.t3, T10C6.16, mom-1, B0261.7, Y17D7C.2, W04G5.8, D1046.6, srx-68, ZK470.2, F29G9.19, T19C4.12, paqr-1, ZK287.12,
AH9.6, clik-1, rsa-1, xpo-2, F22E12.9, Y39G8B.2, C18H7.1, dnj-19, C06A6.14, lrx-1, chp-1, F58D5.6, Y54G2A.t3, F44E5.10, srr-1, 2RSSE.8, C51F7.3, F38H4.12, Y57G11C.36, F54F12.1, F09B9.6, atp-4, figl-1, 21ur-4846, spin-4,
F21D5.3, dpm-3, srh-263, cox-5A, C41C4.14, trpp-11, sup-10, bca-2, F46F11.7, let-413, C30D11.2, unc-31, F52B10.19, C51F7.4, asns-2, sec-11, jmjd-2, F09E5.22, C07A4.7, glr-1, F52D10.7, unc-37, elt-1, T03G6.6, C02B4.9,
ZK829.13, F56A12.6, mltn-2, str-73, C23H5.11, C33B4.4, F37D6.8, num-1, C56E6.11, W03B1.5, mir-40, F54E4.11, C48G7.4, 21ur-859, F58B4.6, F22B7.15, mai-2, hach-1, F44E5.14, F09A5.11, F26A10.10, F38H4.15, sam-10, M163.16, ssl-1,
rabx-5, anoh-2, fbxa-188, nhr-32, Y82E9BR.27, F47B7.11, pyk-1, pfd-1, mir-77, ztf-13, srh-236, T03G6.5, C46C2.11, F19C7.8, Y39A3CR.10, K02B12.11, F58D5.t1, 21ur-5478, pei-2, ostf-4, C06G1.13, clec-50, top-2, M60.15, ift-43,
F45D3.2, F49E10.15, mep-1, T23E1.5, F31F7.6, reps-1, F56D12.10, smy-2, 21ur-5467, Y34D9A.8, gap-2, F13H6.16, F59F5.9, C04F6.8, 21ur-3853, hmg-11, T22C1.17, F39B2.14, spop-1, Y22D7AL.t4, lmp-1, ndua-8, 21ur-3628, bcl-11, T06G6.4,
Y119D3B.t1, T28F2.t1, lin-65, brc-1, swsn-4, C47G2.3, aco-2, K10C2.6, T02C12.7, lmd-3, flp-32, rmh-1, srh-34, abu-12, mir-90, bris-1, F07C6.5, F16H6.12, wts-1, snx-1, Y95D11A.t1, lhgd-1, nlp-15, gsox-1, ptp-1,
WBGene00015275, 21ur-5858, perm-2, cdk-1, F19C6.9, F37A8.5, mboa-6, rplp-1, tag-272, mir-5546, T06D8.13, F32B5.6, K06A4.13, Y105C5A.1275, K08F8.12, H27M09.7, nubp-1, C45H4.t1, F48C1.13, cnnm-2, C54G7.14, eri-3, F44A2.5, F56D6.17, Y71G12B.35,
pho-9, H13N06.9, K02B9.9, T10A3.2, F02D10.11, ero-1, acs-4, C49F5.6, C04G2.12, F57B10.16, ztf-17, T28C12.12, Y69E1A.9, H27M09.5, clpf-1, T14B1.1, Y43F8C.22, C02F4.10, ntl-4, phf-10, F44E5.7, W03C9.t1, hmg-1.1, pqn-87, mrpl-23,
B0041.8, W01H2.6, bed-3, Y71F9AR.7, F11A6.14, WBGene00017863, pal-1, F39D8.3, B0545.4, Y69A2AR.18, par-5, rom-4, F08D12.7, mir-229, his-63, gpap-1, rpoa-1, D1081.16, Y105C5A.1284, 21ur-9639, K08D9.7, bltp-3B, wrt-6, F32B5.13, K03C7.5,
F28F9.7, R04A9.3, Y7A5A.t2, Y57G11C.14, B0507.1, K10H10.11, M01H9.7, F36H1.17, C48D5.9, Y75B8A.6, F35A5.9, F36D4.11, F25F1.3, mam-8, 21ur-1372, K02E10.11, C54G4.12, pdr-1, ZK381.59, ppw-1, Y76A2B.4, srbc-64, Y71H2AM.14, B0496.12, ZK930.4,
bmy-1, unc-1, F31E8.17, C15F1.5, hrpr-1, T25C12.7, syp-3, F59C12.10, vab-1, F40F9.15, F59G1.4, Y50D4A.10, pqn-21, mir-54, linc-51, K07C10.t1, mir-357, R04E5.t6, F20B6.9, ldh-1, H28G03.9, pax-3, C18B2.4, C18H9.9, K03D7.9,
vps-60, C39E9.18, ZK632.10, F13D12.10, Y51H7C.23, dpsm-1, tpra-1, B0457.16, K02A4.15, T10A3.3, grld-1, mir-4926, pqn-27, cla-1, srw-133, K03H9.10, B0350.84, B0491.9, Y57G11C.1146, T28F2.1, ipla-6, hum-5, F52B10.6, ztf-1, F08B12.7,
acy-1, F46F3.6, T18D3.10, Y71F9AL.12, Y49E10.35, met-1, lim-9, sym-4, wee-1.3, F21H7.6, 21ur-7796, F20B10.3, comt-4, C24A3.10, math-13, clec-146, K04D7.10, R02D5.14, 21ur-4973, ccdc-12, R03G8.4, C24H11.11, Y53G8AL.4, T13H5.1, osm-8,
F36G9.13, set-21, F18A1.9, M60.12, F35D2.7, sls-2.2, W04E12.7, C10G11.12, dhhc-6, rps-7, Y48G1A.1, C09G9.1, Y53F4B.60, ceh-13, T23G11.1, C16A3.11, cdap-2, linc-58, 21ur-14233, C15H9.9, paf-2, K08E7.t1, E04F6.6, R07E4.9, T06C12.16,
Y53F4B.47, kvs-5, 21ur-13656, saeg-2, F52H2.t2, H03A11.4, dap-1, anr-19, sls-2.5, T14F9.14, paic-1, C02E7.6, erm-1, F52H2.9, brp-1, ZK675.7, B0491.t2, mir-80, C15C6.5, C41G11.9, R07E4.3, gfi-3, nep-1, C07D8.6, dot-1.1,
rsp-4, nhr-132, dgn-3, 21ur-7685, T28A11.20, F25E2.3, 21ur-2255, par-1, C46C2.12, F59A6.2, F02D10.14, T10B9.12, Y59E1B.t2, F10E9.16, ard-1, F07A11.12, B0350.70, Y69A2AR.32, cebp-1, Y54G2A.64, F32D8.13, 21ur-10409, T08B6.64, Y67D2.t1, tnt-2,
sup-26, 21ur-2080, idpp-11, dnj-13, unc-30, nuo-4, srgp-1, 21ur-12493, asb-2, F34D10.4, F48E3.t1, ncs-2, mir-124, F48D6.4, lin-40, Y67D8C.6, rbm-39, F45H7.11, B0554.7, ZC404.17, F13G11.144, Y49G5B.1, Y43F8B.2, arrd-18, WBGene00008668,
xrep-4, unc-85, F14B4.t1, unc-36, zyx-1, C17G1.5, rpl-11.2, Y37E11AL.2, hyl-1, dsl-2, E03A3.5, cmk-1, mob-2, ZK637.20, C29E6.11, 21ur-5209, xpo-1, inx-19, linc-143, R05F9.9, lin-66, mma-1, F33C8.9, F47C8.3, C41A3.4,
vha-1, nuo-3, pinn-1, ppw-2, pdhk-2, mir-52, F43B10.4, R102.4, lin-53, tdpt-1, F43D2.12, 21ur-14748, W06H8.14, F26D11.16, F35A5.8, slcf-1, 21ur-14611, glna-3, Y65A5A.t2, oef-1, F54E4.14, cct-5, K04B12.8, F08G5.t3, F52D10.11
